Pathway: Familial Hypercholanemia (FHCA)
Species: Mus musculus
Database: PathWhiz, Enrichment Map gene sets
Identifier: PW000194
Note: members projected from human orthologs

Genes (17):
- Cyp39a1 (cytochrome P450, family 39, subfamily a, polypeptide 1)
- Acox2 (acyl-Coenzyme A oxidase 2, branched chain)
- Hsd17b4 (hydroxysteroid (17-beta) dehydrogenase 4)
- Cyp8b1 (cytochrome P450, family 8, subfamily b, polypeptide 1)
- Lipa (lipase A, lysosomal acid type)
- Baat (bile acid-Coenzyme A: amino acid N-acyltransferase)
- Scp2 (sterol carrier protein 2, liver)
- Slc27a5 (solute carrier family 27 (fatty acid transporter), member 5)
- Amacr (alpha-methylacyl-CoA racemase)
- Cyp7a1 (cytochrome P450, family 7, subfamily a, polypeptide 1)
- Akr1d1 (aldo-keto reductase family 1, member D1)
- Hsd3b7 (hydroxy-delta-5-steroid dehydrogenase, 3 beta- and steroid delta-isomerase 7)
- Cyp27a1 (cytochrome P450, family 27, subfamily a, polypeptide 1)
- Cyp46a1 (cytochrome P450, family 46, subfamily a, polypeptide 1)
- Cyp7b1 (cytochrome P450, family 7, subfamily b, polypeptide 1)
- Ch25h (cholesterol 25-hydroxylase)
- Akr1c6 (aldo-keto reductase family 1, member C6)
